GO term: cerebellar Golgi cell to granule cell synapse
Species: Rattus norvegicus
Database: Gene Ontology annotations
Description: A synapse formed by a cerebellar Golgi cell synapsing on to a cerebellar granule cell.
Identifier: GO:0099192
Parent terms: is a synapse
Aspect: cellular component
Evidence codes: IDA direct assay; ISO sequence orthology

Genes annotated directly (2):
- Gabra6 (gamma-aminobutyric acid type A receptor subunit alpha6): is active in, IDA PMID:8613776; ISO
- Nbea (neurobeachin): is active in, IDA PMID:11102458
